Organism: Homo sapiens
Source: DSigDB
Evidence: text mining of abstracts

Genes named with it (17):
- ATP1B1 (ATPase Na+/K+ transporting subunit beta 1): PMID 22918956, 20399846, 20007700, 22359558, 23955473, 21358761
- ATP8A2 (ATPase phospholipid transporting 8A2): PMID 21689253, 24779779, 22716777, 24467867, 24498363, 21966477
- BBS9 (Bardet-Biedl syndrome 9): PMID 21823472, 21510675, 21547821, 21943723, 22745761
- CDT1 (chromatin licensing and DNA replication factor 1): PMID 20931777, 24855835, 24855835, 24855835, 21518843, 21980509
- CYGB (cytoglobin): PMID 23075035, 23442154, 23638723, 23400640, 20429511, 24890590
- CYP51A1 (cytochrome P450 family 51 subfamily A member 1): PMID 24900854, 21299653, 22390164, 20223895, 24761622, 22924823
- DHRS9 (dehydrogenase/reductase 9): PMID 20002912, 24435642, 20931777, 23979757, 23979762, 22176028
- ERG (ETS transcription factor ERG): PMID 23475946, 24163365, 20491944, 22252807, 22982564, 20170727
- GYPE (glycophorin E (MNS blood group)): PMID 21445244, 24793581, 22964455, 23454546, 20091767, 21134898
- HFE (homeostatic iron regulator): PMID 22964455, 22902032, 24818477, 21135205, 24119181, 24119181
- HSD17B6 (hydroxysteroid 17-beta dehydrogenase 6): PMID 24680933, 24514088, 21622796, 21360751, 21360751, 22923048
- KCNH6 (potassium voltage-gated channel subfamily H member 6): PMID 21299653, 21199190, 21436218, 21533276, 21569340
- LSS (lanosterol synthase): PMID 19897737, 20659585, 19879375, 19879375, 23454546, 23022663
- MBD2 (methyl-CpG binding domain protein 2): PMID 20943406, 21169436, 24249649, 24249897, 23689724
- NLK (nemo like kinase): PMID 22390164, 19950005, 24568630, 24356967, 21849510
- PRDX2 (peroxiredoxin 2): PMID 21110944, 21542785, 20593017, 23337499, 23117914, 21980509
- SLC25A20 (solute carrier family 25 member 20): PMID 24964161, 24492373, 20733039, 20733039, 24690401

Compound: ERGOSTEROL
